Gene set: potassium ion leak channel activity (GO:0022841)
Species: Danio rerio
Database: FishEnrichr library GO Molecular Function 2018
Set type: genes annotated to a Gene Ontology molecular function

Genes (23):
- kcnk1b (potassium two pore domain channel subfamily K member 1b)
- kcnk10a (potassium two pore domain channel subfamily K member 10a)
- kcnk2a (potassium two pore domain channel subfamily K member 2a)
- kcnk15 (potassium channel, subfamily K, member 15)
- kcnk3a (potassium two pore domain channel subfamily K member 3a)
- kcnk4a (potassium two pore domain channel subfamily K member 4a)
- si:ch211-261a10
- kcnk12l (potassium channel, subfamily K, member 12 like)
- tmem175 (transmembrane protein 175)
- kcnk10b (potassium two pore domain channel subfamily K member 10b)
- kcnk5a (potassium two pore domain channel subfamily K member 5a)
- kcnk18 (potassium two pore domain channel subfamily K member 18)
- kcnk13b (potassium two pore domain channel subfamily K member 13b)
- kcnk6 (potassium two pore domain channel subfamily K member 6)
- kcnk5b (potassium two pore domain channel subfamily K member 5b)
- kcnk2b (potassium two pore domain channel subfamily K member 2b)
- kcnk7 (potassium two pore domain channel subfamily K member 7)
- kcnk12 (potassium two pore domain channel subfamily K member 12)
- kcnk9 (potassium two pore domain channel subfamily K member 9)
- kcnk3b (potassium two pore domain channel subfamily K member 3b)
- kcnk17 (potassium two pore domain channel subfamily K member 17)
- kcnk1a (potassium two pore domain channel subfamily K member 1a)
- kcnk13a (potassium two pore domain channel subfamily K member 13a)
